asthma; hypersensitivity
Homo sapiens, Harmonizome dataset GAD Gene-Disease Associations

disease cluster belonging to disease group immune (Genetic Association Database)

Set type: disease
Association: gene-disease associations curated from genetic association studies
Measurement: genetic association by data aggregation from genome-wide association and other genetic association studies

Genes (18):
ADAM8, ADGRA1, ALOX5AP, C3, DOCK1, EZR, FANK1, GSTM1, GSTT1, LPA, LTA4H, NOX3, PDE11A, PTPRD, PTPRE, SNX9, TGFB1, VIP
